Organism: Homo sapiens
Source: Alliance of Genome Resources disease annotations
Evidence codes: IAGP association of genotype and phenotype

Associated genes (1):
- TMEM38B (transmembrane protein 38B): implicated, IAGP

Disease: osteogenesis imperfecta type 14
An osteogenesis imperfecta that has material basis in mutation in the TMEM38B gene on chromosome 9q31.
Identifier: DOID:0110343
Synonyms: OI14; OI, type XIV; osteogenesis imperfecta type XIV; TMEM38B-RELATED CONDITION
Parent terms: is a monogenic disease; is a osteogenesis imperfecta
